Organism: Homo sapiens
Source: Harmonizome dataset GAD Gene-Disease Associations
Set type: disease
Association: gene-disease associations curated from genetic association studies
Measurement: genetic association by data aggregation from genome-wide association and other genetic association studies

Genes (293):
PSORS1C1, CLEC16A, TMC2, TRIM15, TRIM40, IRF5, PRDM1, SELP, PHRF1, TNFSF4, HLA-DMA, SLAMF7, IL12B, WDR46, HLA-DOA, TAP1, BLK, HSPA1L, HSD17B8, KLRK1, ABHD16A, HCG27, C2, TNFAIP3, HLA-DPB1,
PUM1, OR12D3, MICB, HLA-DQB2, NAALADL2, CFB, DXO, MFGE8, RNF39, HCG22, ATAT1, SLC5A11, XRCC3, TLR9, SPP1, PLXNA4, IER3, BLTP3A, NEGR1, HLA-DRB5, C1QC, IRF3, TLR5, HLA-DRB1, CRP,
MLN, CLIC1, ITGAM, OR2B3, TRIM27, ZBTB9, TUBB, IL16, RASGRP3, NELFE, TSBP1, VPS52, HRES1, VARS1, OR14J1, FASLG, IFNA17, GSTM1, ETS1, NFKBIL1, UBD, HSPA1B, LAMC2, MYL12BP3, UQCC2,
CTLA4, C3, TNF, PRR3, MCCD1, CDSN, PHF1, ESR1, RXRB, NEU1, ZNF311, SNHG32, TREX2, PRRC2A, LY6G6C, FCGR2B, LY6G6F, NRM, C1QB, HLA-DQA1, MYD88, LYN, TRIM39, POU5F1, LEF1,
C4A, LY6G6E, ZFP57, GNL1, STAT4, SKIC2, HLA-G, ELF1, NFKBIA, C6orf47, IL18, AGER, ABCF1, RNF5, PTPN22, ITPA, SH2B3, C1QA, IKZF1, TREX1, MMP9, HSPA1A, OR2H1, FLOT1, TRIM72,
PSMB9, TSPAN11, HLA-DPA1, MAS1L, IRAK1, ACP1, VWA7, ZBTB22, CUTA, BTNL2, HCP5, PRRT1, ZSCAN26, GPSM3, IL23R, ZSCAN31, HLA-E, PBX2, CSNK2B, SFTA2, TAPBP, IFNA5, SLC44A4, GPANK1, JAZF1,
SLC39A7, IFNA1, WHR1, RPP21, COL11A2, MPIG6B, HIP1, CTNNA3, ERCC2, HLA-DQB1, OR2J3, PPP1R18, P2RX7, SRCIN1, MUCL3, TNIP1, BTN2A1, OR11A1, TCF19, AUH, PXK, TGFB1, IL21, OR2J2, WDFY4,
GABBR1, BANK1, LY9, SYNGAP1, PPP1R10, IL2, FAM167A, CD247, OR12D2, AIF1, OR2W1, RING1, FCGR3A, PGBD1, RGL2, PDCD1, MBL2, BTN3A2, PSORS1C2, MRPS18B, NOTCH4, IP6K3, XRCC1, DHX16, TRIM10,
SLC15A4, FEN1, LST1, IRF7, EHMT2, TNXB, ATP6V1G2, CLDN10, LINC01556, SAPCD1, AGPAT1, LTB, HLA-F, TNPO3, UBE2L3, HLA-L, CR2, DLG2, STAT1, NAT2, CAT, OR2H2, LSM2, IL1B, MAS1LP1,
BAG6, AFF1, NTNG2, HLA-B, OR5V1, POLR1HASP, CYP1B1, GTF2H4, IL10, MSH5, PFDN6, MICA, DDAH2, RPS18, MECP2, HLA-DOB, TRIM26, LY6G5C, LY6G5B, VARS2, PPP1R11, LEMD2, HLA-DQA2, BRD2, DDR1,
IFNA2, CYP1A1, IL21R, TLR7, ZBTB12, NCR3, C6orf15, CCHCR1, HLA-A, HCG9, ITGAX, HLA-DRB4, ACE, LYPLA2P1, PPT2, LTA, HLA-DRA, IFIH1, KIFC1, H1-5, HLA-DMB, ATF6B, LRRC18, ZNF112, HLA-K,
MDC1, TRIM31, HLA-C, B3GALT4, MOG, OR4A15, FKBPL, HECW1, PSMB8, ITPR3, DAXX, TAP2, MUC21, TNFRSF1B, IL1RN, POLR1H, HLA-DRB3, EGFL8

Gene list: lupus erythematosus, systemic
A lupus erythematosus that is an inflammation of connective tissue marked by skin rashes, joint pain and swelling, inflammation of the kidneys and inflammation of the tissue surrounding the heart. (Human Disease Ontology, DOID_9074)
